Compound: SF1670
Species: Homo sapiens
Database: Probes & Drugs

Targets (7):
- CTSL (cathepsin L): biochemical pActivity 6.3
- PTPN13 (protein tyrosine phosphatase non-receptor type 13): biochemical pActivity 5.16
- LCK (LCK proto-oncogene, Src family tyrosine kinase): biochemical pActivity 5.42
- PTPN1 (protein tyrosine phosphatase non-receptor type 1): biochemical pActivity 6.02
- CTSS (cathepsin S): biochemical pActivity 6.4
- PTPN2 (protein tyrosine phosphatase non-receptor type 2): biochemical pActivity 6.02
- PTPRC (protein tyrosine phosphatase receptor type C): biochemical pActivity 6.06
